pilomotor reflex
Canis lupus familiaris, Gene Ontology annotations

The reflex process in which the arrectores pilorum (hair follicle) muscles contract and cause the hair to stand erect.

Identifier: GO:0097195
Synonyms: goosebump reflex; horripilation; piloerection
Parent terms: is a reflex
Aspect: biological process
Evidence codes: IEA electronic annotation

Genes annotated directly (1):
- ADRA1A (adrenoceptor alpha 1A): involved in, IEA
